Chiba virus full_polyprotein 1..1785 (gene: ORF1)
Homo sapiens, Enrichr library Virus-Host PPI P-HIPSTer 2020

Set type: human proteins that interact, or are predicted to interact, with a virus or viral protein
Resource: http://phipster.org/

Genes (47):
- ATM (ATM serine/threonine kinase)
- BAG3 (BAG cochaperone 3)
- BRCA1 (BRCA1 DNA repair associated)
- CALR (calreticulin)
- CBX5 (chromobox 5)
- CD8A (CD8 subunit alpha)
- CDK2 (cyclin dependent kinase 2)
- CSNK2A1 (casein kinase 2 alpha 1)
- CTNNB1 (catenin beta 1)
- CUL1 (cullin 1)
- CUL3 (cullin 3)
- EGFR (epidermal growth factor receptor)
- ELAVL1 (ELAV like RNA binding protein 1)
- EP300 (EP300 lysine acetyltransferase)
- ESR1 (estrogen receptor 1)
- F2 (coagulation factor II, thrombin)
- FN1 (fibronectin 1)
- GRB2 (growth factor receptor bound protein 2)
- HSP90AA1 (heat shock protein 90 alpha family class A member 1)
- HSP90AB1 (heat shock protein 90 alpha family class B member 1)
- HSPA4 (heat shock protein family A (Hsp70) member 4)
- LILRB1 (leukocyte immunoglobulin like receptor B1)
- PAICS (phosphoribosylaminoimidazole carboxylase and phosphoribosylaminoimidazolesuccinocarboxamide synthase)
- PSMC2 (proteasome 26S subunit, ATPase 2)
- PSMC4 (proteasome 26S subunit, ATPase 4)
- SFN (stratifin)
- SQSTM1 (sequestosome 1)
- SRC (SRC proto-oncogene, non-receptor tyrosine kinase)
- STAT1 (signal transducer and activator of transcription 1)
- STAT3 (signal transducer and activator of transcription 3)
- TAP2 (transporter 2, ATP binding cassette subfamily B member)
- TARS1 (threonyl-tRNA synthetase 1)
- TERF1 (telomeric repeat binding factor 1)
- TERF2 (telomeric repeat binding factor 2)
- TK1 (thymidine kinase 1)
- TP53 (tumor protein p53)
- TRAF2 (TNF receptor associated factor 2)
- TRIB3 (tribbles pseudokinase 3)
- VARS1 (valyl-tRNA synthetase 1)
- VCAM1 (vascular cell adhesion molecule 1)
- VCP (valosin containing protein)
- YWHAB (tyrosine 3-monooxygenase/tryptophan 5-monooxygenase activation protein beta)
- YWHAE (tyrosine 3-monooxygenase/tryptophan 5-monooxygenase activation protein epsilon)
- YWHAG (tyrosine 3-monooxygenase/tryptophan 5-monooxygenase activation protein gamma)
- YWHAH (tyrosine 3-monooxygenase/tryptophan 5-monooxygenase activation protein eta)
- YWHAQ (tyrosine 3-monooxygenase/tryptophan 5-monooxygenase activation protein theta)
- YWHAZ (tyrosine 3-monooxygenase/tryptophan 5-monooxygenase activation protein zeta)
